# GATA1-19941826-K562-human

Organism: Homo sapiens
Source: Harmonizome dataset ChEA Transcription Factor Binding Site Profiles
Set type: transcription factor binding site profile
Association: gene-transcription factor binding site profile associations from low-throughput or high-throughput transcription factor functional studies
Measurement: association by data aggregation

Genes (785):
ABCA7, ABCB10, ABCB11, ABCC4, ABCC5, ABCF3, ACE2, ACHE, ACKR5, ACSL6, ACTB, ACTBL2, ACVR1, ACVRL1, ADAM19, ADAMTS14, ADGRE5, ADIPOR1, AGAP1, AGO2, AGPAT4, AHDC1, AHI1, AIMP2, ALDH7A1,
ALKBH7, AMHR2, AMPD3, ANK1, ANKRD27, ANKRD55, ANO1, ANO10, ANPEP, AP1M1, APEX2, AQP1, AQP8, ARHGAP12, ARHGAP28, ARID1A, ARID3A, ARK2N, ARL15, ARL5A, ARL6IP1, ARRDC2, ASAH1, ASB1, ASIC1,
ASIC2, ASIC4, ASTN2, ATG14, ATG4C, ATG4D, ATG9B, ATP2B4, ATP6V1F, ATP8B2, B3GNT2, BCAR3, BCDIN3D, BCL7B, BCOR, BDH1, BIRC2, BLOC1S4, BLVRB, BMERB1, BNIP3L, BPESC1, BPTF, BSDC1, BSG,
BTG2, C10orf71, C14orf93, C1GALT1, C1orf116, C21orf58, C2CD2, C3orf18, C5orf15, C5orf24, CA1, CABCOCO1, CACNA1I, CALM2, CALML3, CAP1, CAPZA2, CARTPT, CAV2, CBFA2T3, CCDC12, CCDC162P, CCDC174, CCDC88B, CCM2,
CCND3, CD58, CD59, CD83, CDC42EP1, CDC42EP4, CDC5L, CDH22, CDHR3, CDT1, CEBPE, CEP250, CERKL, CFAP418, CHPF2, CHPT1, CHST11, CHST2, CHST6, CIAO3, CIBAR2, CLCN3, CLDN23, CLEC16A, CLIP1,
CLK3, CLLU1, CLN8, CLUL1, CMBL, CMIP, CMPK2, CMTR1, CNTNAP1, COL18A1, COL1A1, COL23A1, COL27A1, COL9A1, COMMD7, CORO1C, COX4I2, COX7C, CPEB4, CPOX, CPSF1, CR1L, CREB3L2, CREBBP, CRIP1,
CRTC1, CSF2, CSF3, CTPS1, CTR9, CTSB, CUX1, CXXC5, CYB561, CYLD, CYP11A1, CYP3A43, CYP3A5, CYTL1, DAB1, DAB2, DAGLB, DAPP1, DCAF7, DCHS2, DCLRE1B, DDIT4, DDR1, DDX27, DEDD2,
DEGS1, DHCR24, DHH, DHRS13, DHX35, DHX9, DLC1, DMAP1, DNAAF10, DNAH9, DNAI2, DNAJB2, DNAJB6, DNAJB8, DNAJC6, DOCK9, DOK2, DPF1, DRC7, DTL, DUS3L, DYNLT5, DYRK3, ECE1, EDARADD,
EEF1A1, EFHC2, EGFL8, EHBP1L1, EIF2S2, ELF3, ELF4, EMILIN2, EPAS1, EPB41, EPB41L1, EPHA2, EPHB4, EPM2AIP1, ERC1, ERI3, ERMAP, ERMN, ERRFI1, ETFA, ETV3, EXOC6B, EXOSC9, F11R, FABP6,
FADS3, FAM110A, FAM117A, FAM171A1, FAM20B, FAM32A, FAM76B, FAXDC2, FBLN2, FBXW2, FDPS, FER1L6, FGF5, FGFR3, FIGNL1, FKBP8, FKBPL, FLT1, FLVCR1, FMO9P, FOS, FOSL2, FOXN1, FOXO3, FPR3,
FSD2, FTH1, FUBP3, FURIN, FYN, FZD1, G6PC2, GABRG3, GADD45A, GALNT2, GAPVD1, GATA1, GATA5, GATA6, GC, GDF15, GFI1B, GJC2, GLB1, GLP1R, GLUL, GMPR, GNB1, GOLGA4, GOLIM4,
GP6, GPAT3, GPN2, GPR137, GPR146, GPR37L1, GPR42, GRIK1-AS2, GSE1, GUCA1B, H2AC15, H4C4, H4C8, HAPLN2, HDAC11, HECTD4, HEMGN, HEPHL1, HERC1, HES1, HEXIM1, HHEX, HINT1, HIVEP1, HK1,
HLTF, HLX, HMBS, HMGCS1, HMGN2, HMGXB4, HNRNPF, HPCAL4, HPS1, HPSE2, HS3ST3A1, HSPG2, HTRA2, IBA57, ICAM2, ID2, IDH2, IER5, IFITM3, IL10, IL13, IL18BP, IL1R1, IL33R, INMT,
INO80C, INPP5D, INSIG1, IPO8, IQGAP2, IQSEC1, IRS4, ITPR1, ITSN2, IVNS1ABP, IYD, JARID2, JUNB, KCNG3, KCNH2, KCNK1, KCNN4, KCNQ4, KDM4B, KDM7A, KEL, KIAA0513, KIAA1614, KIF13A, KIF26A,
KIF2A, KIF3B, KLC2, KLF1, KLF4, KLF9, KNCN, KRT19, KRT2, KSR1, LAPTM5, LARP1, LBH, LBR, LCOR, LEF1, LEPROT, LGI2, LIMD2, LINC00052, LINC02912, LINC02915, LIPA, LIPC, LMO2,
LOC100049716, LOC729603, LONRF2, LRFN2, LRP2, LRRC10, LRRC7, LRRC71, LRRN2, LTBP1, LY86, LYL1, MACC1, MAD2L1BP, MAF, MAFK, MAN1A1, MAN1C1, MAN2A2, MAP1B, MAP1LC3B2, MAPK13, MAPKAPK2, MARK3, MBOAT1,
MED13L, MEF2D, MEX3B, MFSD12, MGC20647, MICAL2, MID1, MIGA2, MIIP, MIMS2, MLXIPL, MOB1B, MOCOS, MPHOSPH9, MPZL1, MRAP2, MRPL27, MRTFA, MSS51, MTHFR, MTSS1, MYD88, MYG1, MYH10, MYH9,
MYL4, MYLIP, MYO18A, MYO1C, MYO1D, MYO3B, MYORG, MYT1, NABP1, NAF1, NAPEPLD, NARF, NCOA4, NDUFV2, NEK8, NFATC2, NFE2, NHSL3, NIPAL2, NKAIN1, NLK, NNMT, NOCT, NOS3, NOX5,
NPPA, NPPB, NPRL3, NQO2, NR2F2, NRF1, NSD2, NSMCE2, NT5DC4, NUDT3, NUP153, NUP43, OAZ1, ODF1, OPA1, OR10V1, OR52A1, ORAI2, OSBPL6, OSCP1, OTUB1, OTUD3, OXNAD1, OXTR, PABIR3,
PARD6B, PCSK7, PDCD6IP, PDXK, PDZK1IP1, PEG10, PHLDA1, PICALM, PID1, PIGC, PIGG, PIGM, PIGV, PIK3R1, PIM1, PISD, PITX1, PKP1, PLEKHA7, PLEKHG6, PLLP, PLPP7, PNMT, PNPLA6, PP2D1,
PPAN, PPFIA4, PPOX, PPP1R14C, PPP1R15A, PRDM7, PRIMPOL, PRKAB1, PRKAR2B, PRKCB, PRR5, PRUNE2, PRXL2B, PSAP, PSEN2, PTK2B, PTPRF, PTPRJ, PTTG1IP, PXDC1, PYCR2, PYY, R3HDM4, RAB3IL1, RAC2,
RAI14, RANBP9, RAP1GAP, RAPGEF5, RASSF10, RBM19, RBM38, RCSD1, RELN, RERE, RESF1, REXO1, RFLNA, RFX1, RHOBTB3, RHOG, RHOH, RHOT1, RIC3, RINL, RNF130, RNF170, RNF182, RNF187, RNF217,
RNF220, ROPN1L, ROR2, RPAP1, RPP25, RRAGC, RSAD2, RTL3, RTL8C, RTN4, RUNX1, RXRA, RYR1, SACK1A, SAE1, SAMD4A, SAMM50, SAMSN1, SATB2, SAYSD1, SCGB1A1, SCN10A, SDE2, SDK2, SEC14L1,
SEC22C, SELENOP, SERPINH1, SETD3, SFRP5, SFSWAP, SGMS1, SH2B3, SH2D4B, SH3BP5, SH3GL1, SH3PXD2A, SHANK2, SHLD1, SIGLEC12, SIGLEC6, SIRAL2, SKAP1, SKIDA1, SLAMF6, SLC12A7, SLC14A1, SLC1A4, SLC20A1, SLC22A23,
SLC22A4, SLC25A37, SLC25A42, SLC27A5, SLC29A1, SLC2A1, SLC30A10, SLC32A1, SLC40A1, SLC43A3, SLC44A2, SLC45A1, SLC45A3, SLC4A1, SLC5A3, SLC60A2, SLC6A19, SLC6A9, SLC7A11, SLC7A5, SLC7A8, SLCO2B1, SLFN14, SMAD3, SMAD6,
SMCO1, SMIM12, SNAI3, SNX11, SNX22, SNX27, SORBS1, SORD, SOX7, SPATA16, SPATA46, SPATC1L, SPDEF, SPI1, SPMIP2, SPMIP3, SPMIP8, SPN, SPOCD1, SPRR2A, SPRY1, SPTAN1, SQOR, SSR3, ST3GAL1,
ST3GAL2, ST6GAL1, ST8SIA6, STH, STIM1, STK11, STRN3, STXBP5, SULT2A1, SYDE2, SYF2, SYNRG, SYPL1, SYT10, TAL1, TANC1, TANK, TAS2R41, TBC1D2, TBC1D22B, TBC1D24, TBL2, TCP10L, TCP11L2, TDH,
TEC, TENM4, TENT5C, TESC, TFAP2B, TFDP2, TFR2, TFRC, TGM1, TGM2, THOC2, THUMPD1, TLK1, TMBIM1, TMC5, TMCC2, TMEM107, TMEM120A, TMEM120B, TMEM135, TMEM14B, TMEM14EP, TMEM270, TMEM9, TNFAIP3,
TNFAIP8, TNFRSF1B, TNIK, TNIP1, TNPO1, TNRC6B, TOR1B, TRAF4, TRIM58, TRIM63, TRIM67, TRPA1, TRPC4, TSHZ2, TSPAN1, TSPAN32, TSPAN33, TSPAN7, TTC39A, TTLL12, TTLL7, TUBA1B, TUBA1C, TUBB1, TUT1,
TXNDC2, UACA, UBAC1, UBE2F, UBE2H, UBE2O, UBE2V1, UBR3, UBR5, UCHL5, UCP3, UNC13D, UNC5A, UQCR10, URB2, UROD, USP6NL, USP9X, UTRN, VAV2, VAV3, VILL, VPS13D, VPS9D1, VRK1,
VSTM2L, VWA8, VWCE, WDR88, WEE1, WNK4, WSCD2, XPR1, YIF1B, YPEL4, YWHAQ, ZBTB38, ZC3H18-DT, ZC3HAV1, ZCCHC7, ZDHHC7, ZFAT, ZFP36L2, ZFPM1, ZFPM2, ZFYVE28, ZMAT4, ZMYND8, ZNF148, ZNF445,
ZNF622, ZNF669, ZNF670, ZNF683, ZNF696, ZNF703, ZNF709, ZNF77, ZSCAN31, ZSCAN32

Study: PMID:19941826
